Organism: Homo sapiens
Source: miEAA, miRTarBase mature

microRNAs (2):
hsa-miR-148b-3p, hsa-miR-9-5p

microRNA set: RHAG
